Organism: Homo sapiens
Source: DSigDB
Evidence: PubChem bioassay activity

Targets (2):
- NFE2L2 (NFE2 like bZIP transcription factor 2): Potency 30.6379 uM; Potency 31.4497 uM; Ratio Potency (uM) 41.9389 uM; Ratio Potency (uM) 44.9702 uM
- AHR (aryl hydrocarbon receptor): Potency 15.7622 uM; AhR Potency (uM) 17.2289 uM; Potency 21.6899 uM; AhR Potency (uM) 22.2647 uM

Compound: 1-NAPHTHOL
